# ADP-ribosylserine-[protein] hydrolase activity

Organism: Xenopus tropicalis
Source: Gene Ontology annotations
Aspect: molecular function
Evidence codes: IBA biological aspect of ancestor; IEA electronic annotation; ISS sequence or structural similarity

Catalysis of the reaction: O-(ADP-D-ribosyl)-L-seryl-[protein] + H2O = ADP-D-ribose + L-seryl-[protein].

Genes annotated directly (1):
- adprs (ADP-ribosylserine hydrolase): enables, ISS; IEA; IBA

Identifier: GO:0140292
Synonyms: ADP-ribosylserine hydrolase activity
Parent terms: is a hydrolase activity, hydrolyzing N-glycosyl compounds; is a catalytic activity, acting on a protein
